Organism: Saccharomyces cerevisiae S288C
Source: Gene Ontology annotations
Aspect: biological process
Evidence codes: IBA biological aspect of ancestor; IDA direct assay; IEA electronic annotation; IMP mutant phenotype; NAS non-traceable author statement

Genes annotated directly (17):
- AMA1 (Ama1p): involved in, NAS PMID:11114178; IBA
- APC1 (anaphase promoting complex subunit 1): involved in, NAS PMID:11114178; IDA PMID:16481473; IMP PMID:16481473; NAS PMID:16481473; 2 more
- APC11 (anaphase promoting complex subunit 11): involved in, NAS PMID:11114178; IDA PMID:16481473; IMP PMID:16481473; NAS PMID:16481473; 1 more
- APC2 (anaphase promoting complex subunit 2): involved in, NAS PMID:11114178; IDA PMID:16481473; IMP PMID:16481473; NAS PMID:16481473; 1 more
- APC4 (anaphase promoting complex subunit 4): involved in, NAS PMID:11114178; IDA PMID:16481473; IMP PMID:16481473; NAS PMID:16481473; 2 more
- APC5 (anaphase promoting complex subunit 5): involved in, NAS PMID:11114178; IDA PMID:16481473; IMP PMID:16481473; NAS PMID:16481473; 1 more
- APC9 (anaphase promoting complex subunit 9): involved in, NAS PMID:11114178; IDA PMID:16481473; NAS PMID:16481473
- CDC16 (anaphase promoting complex subunit CDC16): involved in, NAS PMID:11114178; IDA PMID:16481473; IMP PMID:16481473; NAS PMID:16481473; 2 more
- CDC20 (ubiquitin-protein transferase activating protein CDC20): involved in, IMP PMID:12152084; NAS PMID:16481473; IBA; IEA
- CDC23 (anaphase promoting complex subunit CDC23): involved in, NAS PMID:11114178; IDA PMID:16481473; IMP PMID:16481473; NAS PMID:16481473; 2 more
- CDC26 (anaphase promoting complex subunit CDC26): involved in, NAS PMID:11114178; IDA PMID:16481473; NAS PMID:16481473; IDA PMID:8895471; 1 more
- CDC27 (anaphase promoting complex subunit CDC27): involved in, NAS PMID:11114178; IDA PMID:16481473; IMP PMID:16481473; NAS PMID:16481473; 2 more
- CDH1 (Cdh1p): involved in, IBA
- DOC1 (anaphase promoting complex subunit DOC1): involved in, NAS PMID:11114178; IDA PMID:12402045; IMP PMID:12402045; IDA PMID:16481473; 4 more
- MND2 (Mnd2p): involved in, NAS PMID:11114178; IDA PMID:16481473; NAS PMID:16481473; IEA
- SWM1 (Swm1p): involved in, NAS PMID:11114178; IDA PMID:16481473; NAS PMID:16481473
- UBC11 (putative E2 ubiquitin-protein ligase UBC11): involved in, IBA

Complexes and other annotated entities (3):
- Anaphase-Promoting complex AMA1 variant: involved in, NAS PMID:11114178
- Anaphase-Promoting Complex, CDC20 variant: involved in, NAS PMID:16481473
- Anaphase-Promoting core complex: involved in, IDA PMID:16481473

GO term: anaphase-promoting complex-dependent catabolic process
The chemical reactions and pathways resulting in the breakdown of a protein or peptide by hydrolysis of its peptide bonds, initiated by the covalent attachment of ubiquitin, with ubiquitin-protein ligation catalyzed by the anaphase-promoting complex, and mediated by the proteasome.
Identifier: GO:0031145
Synonyms: anaphase-promoting complex-dependent proteasomal ubiquitin-dependent protein breakdown; anaphase-promoting complex-dependent proteasomal ubiquitin-dependent protein catabolic process; anaphase-promoting complex-dependent proteasomal ubiquitin-dependent protein catabolism; anaphase-promoting complex-dependent proteasomal ubiquitin-dependent protein degradation; APC-dependent proteasomal ubiquitin-dependent protein catabolic process; APC-dependent proteasomal ubiquitin-dependent protein catabolism
Parent terms: is a proteasome-mediated ubiquitin-dependent protein catabolic process
